deoxyinosine catabolic process
Aspergillus nidulans FGSC A4, Gene Ontology annotations

The chemical reactions and pathways resulting in the breakdown of deoxyinosine, hypoxanthine deoxyriboside.

Identifier: GO:0006149
Synonyms: deoxyinosine breakdown; deoxyinosine catabolism; deoxyinosine degradation
Parent terms: is a deoxyinosine metabolic process; is a 2'-deoxyribonucleoside catabolic process; is a purine deoxyribonucleoside catabolic process
Aspect: biological process
Evidence codes: IBA biological aspect of ancestor

Genes annotated directly (1):
- ANIA_06490 (purine-nucleoside phosphorylase): involved in, IBA
